Set: Abdominal Bloating
Species: Homo sapiens
Database: Harmonizome dataset DisGeNET Gene-Phenotype Associations
Link: https://www.disgenet.org/browser/0/1/0/C1291077
Set type: phenotype
Association: gene-phenotype associations curated from genetic association studies
Measurement: genetic association by data aggregation from genome-wide association and other genetic association studies

Genes (10):
ADAR, ADD3, ALB, ARG1, C2, IL1A, IL1B, PTGS2, SRY, SYMPK
